Organism: Homo sapiens
Source: Harmonizome dataset GO Biological Process Annotations 2025
Set type: biological process
Association: gene-biological process associations from curated gene annotations
Measurement: association by literature curation

Genes (22):
- APOA5 (apolipoprotein A5)
- CLSTN3 (calsyntenin 3)
- ABCD1 (ATP binding cassette subfamily D member 1)
- AKT2 (AKT serine/threonine kinase 2)
- APOA2 (apolipoprotein A2)
- PNPLA2 (patatin like domain 2, triacylglycerol lipase)
- PLIN5 (perilipin 5)
- IRS2 (insulin receptor substrate 2)
- APOC2 (apolipoprotein C2)
- MTLN (mitoregulin)
- PPARA (peroxisome proliferator activated receptor alpha)
- DAGLB (diacylglycerol lipase beta)
- IL1B (interleukin 1 beta)
- PRKCD (protein kinase C delta)
- APOA4 (apolipoprotein A4)
- ANGPTL3 (angiopoietin like 3)
- SCT (secretin)
- IRS1 (insulin receptor substrate 1)
- ABCD2 (ATP binding cassette subfamily D member 2)
- AADAC (arylacetamide deacetylase)
- TWIST1 (twist family bHLH transcription factor 1)
- ABHD5 (abhydrolase domain containing 5, lysophosphatidic acid acyltransferase)

Gene set: positive regulation of lipid catabolic process
Any process that activates or increases the frequency, rate or extent of the chemical reactions and pathways resulting in the breakdown of lipids. (Gene Ontology, GO_0050996)
Link: http://amigo.geneontology.org/amigo/term/GO:0050996
